Organism: Candida parapsilosis CDC317
Source: Gene Ontology annotations
Aspect: molecular function
Evidence codes: IEA electronic annotation

Genes annotated directly (3):
- CPAR2_400480 (transcription factor TFIIIC subunit): contributes to, IEA
- TFC4 (transcription factor TFIIIC subunit): contributes to, IEA
- CPAR2_803330 (transcription factor TFIIIC subunit): contributes to, IEA

GO term: chromatin insulator sequence binding
Binding to a chromatin insulator sequence, a DNA sequence that prevents enhancer-mediated activation or repression of transcription.
Identifier: GO:0043035
Parent terms: is a chromatin DNA binding
